GO term: synaptic membrane adhesion
Species: Rattus norvegicus
Database: Gene Ontology annotations
Description: The attachment of presynaptic membrane to postsynaptic membrane via adhesion molecules that are at least partially embedded in the plasma membrane.
Identifier: GO:0099560
Synonyms: synapse adhesion between pre- and post-synapse
Parent terms: is a cell-cell adhesion; part of synapse organization
Aspect: biological process
Evidence codes: EXP inferred from experiment; IBA biological aspect of ancestor; IDA direct assay; IEA electronic annotation; IEP expression pattern; IMP mutant phenotype; ISO sequence orthology; NAS non-traceable author statement

Genes annotated directly (19):
- Ptprd (protein tyrosine phosphatase, receptor type, D): involved in, IDA (occurs in hippocampal formation) PMID:20139422; IMP (occurs in hippocampal formation) PMID:20139422; IDA (occurs in hippocampal formation) PMID:27225731; IMP (occurs in hippocampal formation) PMID:27225731; 2 more
- Cdh6 (cadherin 6): involved in, IBA; ISO
- Lrrc4c (leucine rich repeat containing 4C): involved in, IBA; IEA; ISO
- Cdh10 (cadherin 10): involved in, IBA; IEA; ISO
- Cadm4 (cell adhesion molecule 4): involved in, IDA (occurs in forebrain) PMID:18003830; IEP (occurs in forebrain) PMID:18003830; IMP (occurs in forebrain) PMID:18003830; NAS (occurs in forebrain) PMID:18003830
- Ptprf (protein tyrosine phosphatase, receptor type, F): involved in, IDA (occurs in hippocampal formation) PMID:20139422; IMP (occurs in hippocampal formation) PMID:20139422; IDA (occurs in hippocampal formation) PMID:27225731; IMP (occurs in hippocampal formation) PMID:27225731; 2 more
- Cadm3 (cell adhesion molecule 3): involved in, IDA (occurs in glutamatergic synapse; occurs in hippocampal formation) PMID:18003830; IDA (occurs in GABA-ergic synapse; occurs in hippocampal formation) PMID:18003830; IDA (occurs in forebrain) PMID:18003830; IEP (occurs in glutamatergic synapse; occurs in hippocampal formation) PMID:18003830; 5 more
- Lrrc4b (leucine rich repeat containing 4B): involved in, IDA (occurs in hippocampal formation) PMID:19252495; IMP (occurs in hippocampal formation) PMID:19252495; IBA; IEA
- Lingo2 (leucine rich repeat and Ig domain containing 2): involved in, IBA
- Lrfn4 (leucine rich repeat and fibronectin type III domain containing 4): involved in, IBA; IEA; ISO
- Tenm3 (teneurin transmembrane protein 3): involved in, IBA; ISO
- Cdh9 (cadherin 9): involved in, IMP (occurs in Ammon's horn) PMID:21867881; IBA; ISO
- Lrfn3 (leucine rich repeat and fibronectin type III domain containing 3): involved in, IDA (occurs in hippocampal formation) PMID:18227064; IMP (occurs in hippocampal formation) PMID:18227064
- Cadm2 (cell adhesion molecule 2): involved in, IDA (occurs in glutamatergic synapse; occurs in hippocampal formation) PMID:18003830; IDA (occurs in GABA-ergic synapse; occurs in hippocampal formation) PMID:18003830; IDA (occurs in forebrain) PMID:18003830; IEP (occurs in glutamatergic synapse; occurs in hippocampal formation) PMID:18003830; 5 more
- Ptprs (protein tyrosine phosphatase, receptor type, S): involved in, IDA (occurs in hippocampal formation) PMID:20139422; IMP (occurs in hippocampal formation) PMID:20139422; IDA (occurs in hippocampal formation) PMID:27225731; IMP (occurs in hippocampal formation) PMID:27225731; 2 more
- Tenm1 (teneurin transmembrane protein 1): involved in, IBA
- Lrrc4 (leucine rich repeat containing 4): involved in, IDA (occurs in hippocampal formation) PMID:16980967; IMP (occurs in hippocampal formation) PMID:16980967; IBA; IEA
- Lrfn5 (leucine rich repeat and fibronectin type III domain containing 5): involved in, EXP (occurs in hippocampal formation) PMID:27225731; IDA (occurs in hippocampal formation) PMID:27225731; IEP (occurs in hippocampal formation) PMID:27225731; IMP (occurs in hippocampal formation) PMID:27225731; 1 more
- Tenm2 (teneurin transmembrane protein 2): involved in, IBA

Genes annotated directly: involved in, ISO (15):
- Il1rap (interleukin 1 receptor accessory protein)
- Il1rapl1 (interleukin 1 receptor accessory protein-like 1)
- Cadm1 (cell adhesion molecule 1)
- Slitrk3 (SLIT and NTRK-like family, member 3)
- Efna5 (ephrin A5)
- Sparcl1 (SPARC like 1)
- Slitrk5 (SLIT and NTRK-like family, member 5)
- Itga3 (integrin subunit alpha 3)
- Nrxn1 (neurexin 1)
- Nlgn1 (neuroligin 1)
- Gpc4 (glypican 4)
- Epha3 (Eph receptor A3)
- Tenm4 (teneurin transmembrane protein 4)
- Nrg1 (neuregulin 1)
- Igsf9b (immunoglobulin superfamily, member 9B)

Genes annotated directly: involved in, IEA; ISO (8):
Ntng2 Pcdh17 Elfn1 Ntng1 Elfn2 Slitrk2 Flrt3 Slitrk1
